Organism: Mus musculus
Source: TargetScan Mouse
Method: predicted from conserved seed matches in 3' UTRs; 8mer sites are usually the strongest, then 7mer-m8 and 7mer-A1

Predicted targets whose best site is 7mer-1a (192):
1700025G04Rik, 2810459M11Rik, Acsl6, Actr2, Adamts3, Adgrl1, Ago3, Ak4, Akirin1, Apln, Aqp11, Arhgap20, B3galt1, Bcl2, Bicd1, Bmpr1a, Borcs6, Btaf1, Btrc, Cacul1, Casr, Cbfa2t3, Cbx4, Cbx5, Cc2d1b,
Ccnd3, Ccne1, Ccnyl1, Cd28, Cd2ap, Cdc37l1, Cdca4, Cdk17, Cdk5r1, Cdk8, Chek1, Cldn12, Cmpk1, Cnnm2, Colq, Crip3, Crk, Dcaf7, Dennd6a, Dixdc1, Dnajc16, Drc5, Dync1li2, Dyrk1b, Ednra,
Eif4e, Elmod1, Epb41l4b, Ephb2, Erlin2, Extl3, Fchsd2, Fgf7, Fhip2b, Fosl1, Fosl2, Gan, Garem1, Ghr, Gins2, Golga1, Gpr174, Hectd4, Helz, Hnrnpa1, Hs3st3b1, Igf1r, Ihh, Il7r, Insr,
Ipo7, Ippk, Irak2, Islr, Itpripl2, Kcnk10, Kcnq5, Kctd4, Kdsr, Kif23, Kif5c, Lonrf3, Lpp, Lsm11, Lurap1l, Marchf9, Mfn2, Mgat4a, Mknk1, Mnt, Mob3b, Mob4, N4bp1, Naa15, Nav1,
Nbeal1, Nectin1, Nek10, Nkd1, Nos1, Nup50, Nynrin, Pam, Pappa, Pdap1, Pdzd8, Pex13, Pik3c2a, Pik3r1, Plagl1, Plcxd2, Plekha5, Pnpla6, Ppm1d, Prdm11, Prdm4, Prkar2a, Prr11, Prrc2c, Pskh1,
Pth, Ptpn3, Rab9b, Rad51d, Raf1, Rasgef1b, Reck, Rgp1, Rnf138, Rnf144b, Rnf41, Rorb, Rspo3, Rubcnl, Sec16a, Sgk3, Sik1, Ski, Slc13a3, Slc20a2, Slc25a37, Slc2a3, Slc39a10, Slc4a4, Slc6a11,
Slit2, Smurf1, Sntb2, Socs6, Sowahb, Spag7, Sptbn2, Srek1, Srpk1, Styx, Syde2, Tbp, Tll1, Tmc7, Tmcc1, Tmem245, Trabd2b, Tram1, Trim36, Tsc22d2, Tut1, Ubn2, Uhmk1, Usp12, Usp31,
Usp53, Vps37c, Vstm2a, Wee1, Wipi2, Wnt3a, Wnt4, Wnt7a, Xpo7, Zbtb39, Zbtb46, Zer1, Zfp622, Zfp697, Zhx3, Zmym2, Znrf2

Predicted targets whose best site is 7mer-m8 (31):
Aars1, Ap3d1, Bcl11b, Bhlhe41, Bsn, Cdh4, Chpf, Chpf2, D630044L22Rik, Dmpk, Emc6, Fbxo3, Iffo2, Jarid2, Larp1, Lrch4, Midn, Nkx2-1, Nova2, Otof, Ppp3cb, Ptk7, Scrib, Tnpo1, Ubfd1,
Wscd2, Zdhhc18, Zfp217, Zfp282, Zfp764l1, Zswim9

Predicted targets whose best site is 8mer (16):
Ccnt2, Ppfia3, Ccnd2, Usp2, Mafa, Nisch, Rictor, Lrrc58, Phactr2, Asap1, Hoxd1, Zfp423, Kif1c, Pabir1, Ccnd1, Ube2z

microRNA family: miR-503-5p
